Organism: Drosophila melanogaster
Source: Alliance of Genome Resources disease annotations
Evidence codes: IEA electronic annotation

Associated genes (1):
- Kdsr (3-ketodihydrosphingosine reductase): implicated via orthology, IEA based on KDSR (Hsa), TSC10 (Sce)

Disease: erythrokeratodermia variabilis et progressiva 4
An erythrokeratodermia variabilis that is characterized by severe lesions of thick scaly skin on the face and genitals, as well as thickened, red, and scaly skin on the hands and feet and that has material basis in compound heterozygous mutation in the KDSR gene on chromosome 18q21.
Identifier: DOID:0080250
Synonyms: EKVP4
Parent terms: is a erythrokeratodermia variabilis; is a autosomal recessive disease
